positive regulation of protein localization to chromatin
Danio rerio, Gene Ontology annotations

Any process that activates or increases the frequency, rate or extent of protein localization to chromatin.

Identifier: GO:0120187
Synonyms: positive regulation of protein localisation to chromatin
Parent terms: is a positive regulation of protein localization; is a regulation of protein localization to chromatin
Regulates: positively regulates protein localization to chromatin
Aspect: biological process
Evidence codes: ISS sequence or structural similarity

Genes annotated directly (2):
- vrk1 (VRK serine/threonine kinase 1): involved in, ISS
- cdk9 (cyclin dependent kinase 9): involved in, ISS
